Set: PMC8604334-pone.0260119.s002.xlsx-TNLvsTL ROM upDEG-List Of Up-Regulated DEGs In TL ROM Relative To TNL After TPM 1 5 Median Fold Filtering
Species: Homo sapiens
Database: Enrichr library Rummagene signatures
Study: PMC8604334
Set type: gene sets mined from supplementary tables of open-access papers
Resource: https://rummagene.com/

Labelled up (367):
ABL2, ACKR2, ACSL1, ACSL4, ADAM8, ADAMTS4, ADAMTS9, ADGRE1, ADGRE2, ADGRE5, ADM, AEN, ANGPTL4, ANKRD1, ANPEP, APOBR, AQP9, AREG, ARID5A, ARID5B, ARL4C, ASRGL1, B4GALT1, BAMBI, BATF,
BATF3, BCL2A1, BCL3, BMP2, C5AR1, CASP4, CASP5, CASS4, CCDC71L, CCL11, CCL13, CCL15, CCL2, CCL23, CCL7, CCL8, CCN4, CCNA1, CCR1, CCRL2, CD274, CD300A, CD300C, CD300E, CD300LB,
CD300LF, CD44, CD93, CDCP1, CEBPB, CEBPD, CEMIP2, CHSY1, CISH, CLCF1, CLEC4E, CLEC5A, CLEC7A, CPEB4, CREM, CRY1, CSF3, CSRNP1, CSRP2, CSTA, CTSL, CTSV, CXCL1, CXCL16, CXCL2,
CXCL3, CXCL5, CXCL6, CYTIP, DCUN1D3, DDX21, DIO2, DLC1, DNAJA4, DSE, DUSP14, DUSP2, DUSP5, ELL, ELL2, ENC1, ETS2, F2RL3, F3, FAM124A, FAM20C, FAM47E, FAM47E-STBD1, FAS, FCGR2A,
FCN1, FCN2, FGR, FJX1, FLVCR2, FMNL1, FNDC4, FNIP2, FOSL1, FOSL2, FPR1, FSTL3, G0S2, GADD45A, GCA, GCH1, GFPT2, GLUL, GNA15, GPR176, GPR183, GPR4, GPR84, GPRC5A, GRHL1,
GTPBP4, HAS2, HAS3, HBEGF, HIF1A, HIVEP2, HIVEP3, HK2, HK3, HPSE, HRH1, HRH2, HSH2D, HSPA1B, HSPH1, HTRA4, ICAM1, IER3, IFI30, IL12A, IL18R1, IL1B, IL1R2, IL1RN, IL20,
IL24, IL33R, IL36R, IL6, INHBA, IQCJ-SCHIP1, IRAK2, ISG20, ITGAX, ITPKC, ITPRIP, JAK3, KDM6B, KLF5, KLF6, KRT33A, KYNU, LACTB, LAPTM5, LCP1, LIF, LILRA1, LILRA2, LILRA3, LILRA4,
LILRA5, LILRA6, LILRB1, LILRB2, LILRB5, LIMK2, LMCD1, LMNB1, LRG1, LRRC32, LYPD5, MAFF, MAP2K3, MAP3K7CL, MAP3K8, MAPK13, MCEMP1, MCL1, MEFV, METRNL, METTL1, MFSD2A, MLKL, MMP1, MNDA,
MSC, MT1X, MT2A, MTHFD2, MXD1, MYO1G, NAMPT, NCF2, NCOA7, NEDD9, NFATC1, NFKB2, NFKBIA, NFKBIZ, NLRC4, NNMT, NOCT, NOD2, NOP16, NPC1, NPPB, NR4A3, OSCAR, OSM, PENK,
PFKFB3, PHLDA1, PHLDB2, PIK3R3, PIK3R5, PIM1, PIM3, PLA2G7, PLAGL2, PLAUR, PLK3, PNP, PPP1R15A, PRDM1, PTGES, PTGIR, PTPN1, PTPRE, PTX3, PUM3, PYHIN1, RAB20, RAB27A, RASGEF1B, RASSF5,
RASSF8, RBKS, RCAN1, RDH10, RELT, RFX2, RGS16, RNASE2, RNASE3, RND1, RND3, RNF122, RNF149, RTL3, RUBCNL, RUNX1, S100A8, S100A9, SACK1G, SAMD4A, SAMSN1, SBNO2, SCHIP1, SDS, SELE,
SELL, SERPINA1, SERPINB10, SERPINB2, SERPINB8, SERPINB9, SERPINE1, SERPINE2, SH2B2, SH3RF1, SHROOM3, SIGLEC10, SIGLEC11, SIGLEC16, SIPA1L2, SLA, SLC11A1, SLC16A10, SLC16A6, SLC19A2, SLC20A1, SLC20A2, SLC22A4, SLC25A19, SLC2A14,
SLC2A3, SLC35F2, SLC39A14, SLC43A2, SLC7A1, SLC7A5, SLCO4A1, SMAD7, SNAI1, SOCS3, SOX4, SPHK1, SPRED3, SPRY4, SRGN, STBD1, STEAP1, STEAP1B, STK38L, STX11, SUSD6, SYN1, SYTL3, TBC1D2, TEAD4,
TFPI2, TGFB2, TGIF1, THBD, THBS1, THEMIS2, TIFA, TIMP1, TLNRD1, TLR2, TMOD1, TNFAIP2, TNFAIP3, TNFRSF10A, TNFRSF10B, TNFRSF10C, TNFRSF10D, TNFRSF11B, TNFRSF12A, TNFRSF1B, TREM1, TRIB1, UAP1, UBASH3B, UCK2,
UGCG, UPP1, USP2, VCAN, VDR, VMP1, WDR43, WNT2, WTAP, XIRP1, ZBTB21, ZC3H12A, ZDHHC9, ZFAND5, ZNF136, ZNF267, ZNF697
